Organism: Candida parapsilosis CDC317
Source: Gene Ontology annotations
Aspect: biological process
Evidence codes: IEA electronic annotation

Genes annotated directly (2):
- GLC7 (type 1 serine/threonine-protein phosphatase catalytic subunit): acts upstream of or within, IEA
- RTS1 (protein phosphatase 2A regulatory subunit): acts upstream of or within, IEA

GO term: deactivation of mitotic spindle assembly checkpoint
A positive regulation of the mitotic metaphase/anaphase transition that results from deactivation of the mitotic spindle assembly checkpoint.
Identifier: GO:1902426
Synonyms: mitotic spindle assembly checkpoint silencing; mitotic spindle assembly deactivation
Parent terms: is a negative regulation of mitotic spindle assembly checkpoint signaling
